EPHB4 (EPH receptor B4)
Homo sapiens, KEA3, PIPs library

Content: binding partners predicted by PIPs

Interacting proteins (26):
- ADGRE2 (adhesion G protein-coupled receptor E2)
- C1QTNF4 (C1q and TNF related 4)
- CSF1R (colony stimulating factor 1 receptor)
- EFNA1 (ephrin A1)
- EFNA2 (ephrin A2)
- EFNA3 (ephrin A3)
- EFNA4 (ephrin A4)
- EFNA5 (ephrin A5)
- EFNB1 (ephrin B1)
- EFNB2 (ephrin B2)
- EFNB3 (ephrin B3)
- EPHA1 (EPH receptor A1)
- EPHA2 (EPH receptor A2)
- EPHA4 (EPH receptor A4)
- EPHA5 (EPH receptor A5)
- EPHA7 (EPH receptor A7)
- EPHA8 (EPH receptor A8)
- EPHB1 (EPH receptor B1)
- EPHB2 (EPH receptor B2)
- EPHB3 (EPH receptor B3)
- EPHB6 (EPH receptor B6)
- ITIH3 (inter-alpha-trypsin inhibitor heavy chain 3)
- NCK2 (NCK adaptor protein 2)
- SOCS3 (suppressor of cytokine signaling 3)
- SRC (SRC proto-oncogene, non-receptor tyrosine kinase)
- STIM2 (stromal interaction molecule 2)
